venous endothelial cell differentiation
Rattus norvegicus, Gene Ontology annotations

The process in which a relatively unspecialized endothelial cell acquires specialized features of a venous endothelial cell, a thin flattened cell that lines the inside surfaces of veins.

Identifier: GO:0060843
Parent terms: is a blood vessel endothelial cell differentiation
Aspect: biological process
Evidence codes: IEA electronic annotation; ISO sequence orthology

Genes annotated directly (1):
- Notch1 (notch receptor 1): involved in, IEA; ISO
